TMEM214
Homo sapiens, Harmonizome dataset Pathway Commons Protein-Protein Interactions

transmembrane protein 214.  (NCBI Entrez Gene Database, 54867)

Link: http://www.ncbi.nlm.nih.gov/gene/54867
Set type: interacting protein
Association: protein-protein associations from low-throughput or high-throughput protein-protein interaction data
Measurement: association by data aggregation

Genes (616):
CSTF1, LARP1, TBL2, CCT7, ASCC3, IARS1, EIF3H, NARS1, HMGB2, DDX3X, ERI1, PLRG1, SNRPD3, EWSR1, CCDC124, CAVIN1, RPL35, H1-2, MCM3, ACLY, PPP1R10, CCAR1, TP53, POLDIP3, TFAM,
EIF3E, PATZ1, FIP1L1, LUC7L3, PLOD1, SNRPD1, SRSF4, TMEM109, POLD1, RPS12, ABT1, GEMIN5, IK, AIMP1, RARS2, GPKOW, EIF3D, POLR1A, RPS4Y1, NPLOC4, PECR, RPL36A, PDF, BUD23, SOX15,
PTCD3, LSG1, EXOSC6, HS2ST1, NOP53, SF3B1, POP1, MTREX, SLIRP, HNRNPH1, PGD, GTF2B, RTCA, MED1, NSUN2, H1-5, LRRC59, TSN, CAMSAP3, EIF3F, HADHB, RPA1, YTHDF2, H4C6, RPL27A,
NMT1, RRP12, FXR1, NOP9, SMU1, GTPBP10, TAF15, CDC5L, CIRBP, KHDRBS1, DDX17, EIF3C, RPS8, HSDL2, DDX54, SND1, LUC7L2, ILF2, PUS7, LDHA, GTF2I, CSTF3, HACD3, TJP1, MATR3,
KCTD12, NUDT21, MRPS18C, POLR2I, NOC4L, MGMT, TSLIG2, TRIM25, SGPL1, MCM5, MSH2, SNRNP70, FMR1, TJP2, FGFBP1, RPS29, HNRNPL, EPRS1, TRIM56, DECR1, POLRMT, VARS2, RPS3, RNMT, IGF2BP3,
RPL22, EXOSC5, LSM14A, MARS1, RFC2, UHRF1, HSPA1B, POLR3A, NAA38, TSLIG3A, TRMT6, EIF2S3, LRRC47, DNAJC9, RPL26L1, APEX1, API5, EXOSC7, COLGALT1, EIF4H, SF3B2, HNRNPK, RCC1, HNRNPAB, RPS26,
ZC3HAV1, RPL32, PLOD3, THUMPD1, RPS4X, RPS13, ATIC, RPS23, CPSF7, FUBP3, RTCB, ASPH, TCP1, HNRNPR, PSPC1, AKAP8, TFPI, NARS2, SERBP1, SART1, PRPF3, TUBA1C, PBXIP1, MAZ, FBL,
POLR1C, H1-0, EIF4G1, MOGS, PIP4K2A, DDX6, SRSF11, IMPDH2, GRB7, KPNB1, SRSF6, MRPL11, CPSF6, ILF3, MRPS18B, ADD1, SUPT5H, TARS2, P4HB, EIF3B, ZFP91, DDX42, TIA1, GTF2E2, ATAD3A,
PEG3, MSH3, TUBB, HNRNPH3, PRP4K, HSD17B4, RPL7A, SRSF3, PRPF19, PPIG, PCBP1, SRSF1, DAZAP1, AIMP2, RPS27, SNRPD2, TRIM28, CTNND1, STAU1, HNF4A, IMP3, IGF2BP2, HEXIM1, POLR1G, POP4,
LSM14B, RBM39, ATP5F1C, ESF1, DDX55, SPATS2L, RPS10, YBX1, FUS, EXOSC4, BCLAF1, RPLP2, MCM4, DDX50, MRPS34, MICU1, ZRANB2, C1QBP, PABPN1, NME1, NOP56, RPS14, CRYBG1, RPS28, IGF2BP1,
KLF16, RPL23A, TOP1, RPP38, METTL16, ZC3H15, PRRC2C, CKAP5, HARS1, AP2A1, CHTF18, EIF2S1, RPS15A, SRSF5, LSM7, MRPL40, HMGB3, SSB, RPL8, ME2, RECQL, SRRT, DHX16, RPS3A, EIF5B,
FAM120A, RPS6, NUCLEOLIN, PNKP, SRSF9, SUPV3L1, PKP3, LIN7C, G3BP1, RUVBL1, CSNK2B, CCT5, DDX23, HARS2, PCBP2, RPL23, SRPRB, MRPL48, RPS7, BYSL, MORF4L2, SEPTIN7, SMARCC1, THRAP3, ESRP2,
PATL1, HKDC1, RFC3, HNRNPF, MRPS23, XRCC5, MPG, PRMT1, TRIM29, PEG10, LSM1, MARCKSL1, GUF1, CHERP, PNPLA6, EIF2AK2, RPL21, SF3A3, USP10, SRP14, XRCC6, POLR2D, DDB1, MRM1, TSLIG3B,
S100A10, ANXA2, MRPL22, COBLL1, EIF3I, FARP1, TSLIG3C, RTRAF, EIF4E, SNRPA, LIN28B, RPL5, HP1BP3, POLG2, SLC1A3, SREK1, TFB2M, EIF3L, MSH6, PABPC1, CDC42, GAR1, RPS4Y2, SRSF2, NME2,
TRMT112, MRPS28, PRPF31, DDX1, SMURF2, METTL17, PTBP1, SF3B5, EIF4B, DIS3L2, ALYREF, RPS9, CPT1A, CWF19L1, NONO, DARS1, MRPS14, DDX21, RNASEH1, HNRNPLL, SF3B4, TOX4, PRKCI, RBM42, PLK1,
HNRNPU, SF3A1, CHD3, GTPBP1, EIF3K, HNRNPUL2, POLR2C, SRPRA, KHSRP, MTDH, H1-3, EMG1, RARS1, LSM6, CAPRIN1, NELFA, HNRNPDL, TARDBP, CENPV, RBMX, PLEC, COL17A1, RBM15, EML4, G3BP2,
POLR2H, RBM14, LYZ, MPHOSPH10, AUH, RPA2, DKC1, C19orf53, FHOD1, RBM26, STRBP, CHCHD1, TSR1, UBAP2L, ATP5F1D, XRN2, POLR2B, HNRNPA1, METTL1, XRCC1, IQGAP1, LSM3, MYBBP1A, EIF4A1, UBC,
DDX5, TRMT2A, RBM3, RPL31, RSL1D1, HNRNPM, NELFB, DIS3, HNRNPA3, RPS17, HNRNPA2B1, RPN1, PRPF8, PUF60, SDAD1, DAP3, HNRNPH2, TRMT61A, SHMT2, ZCCHC8, RPS11, A1CF, LUC7L, DHRS2, EEF1E1,
CCDC59, POLR3C, RPS24, DHX9, PUS1, EPB41L2, DDX3Y, RXRB, HNRNPC, CPSF2, DHX38, CPSF1, DDX46, POLR2E, NOA1, MRPS7, RBM19, LARP4, ZNF787, SCAF4, NOLC1, EFTUD2, ABCF1, PARP1, LSM2,
MRPS2, RPS2, RPA3, IFI16, MAP4K4, LAD1, EHHADH, DDX56, DUS3L, CCT2, DHX15, CNP, PTBP3, H1-10, DBR1, MRPS31, SFPQ, STRAP, USP39, U2AF2, POLR3D, MAP4, RBM10, QARS, ASF1A,
MRPS9, RPL38, EPB41L1, PRPF6, GRWD1, SNRPC, FUBP1, MARCKS, TMPO, FBXO6, HSPA8, NOP16, CCT3, RPL3, PES1, RPL26, DDX18, CSTF2, GRSF1, HMGB1, CNBP, RPL27, TUFM, SUB1, RBM12,
FEN1, MRPS12, AHNAK, ADD3, SRSF7, CCT6A, SYNE1, NXF1, TDRD5, EIF3G, HEXIM2, TRA2B, EIF3M, U2SURP, SF3B3, RPL24, MRPS35, TIAL1, DDB2, SNRPE, SNRPA1, POLR2A, DNAH1, SNRNP200, LARS1,
NSUN4, NAT10, CKAP4, CELF1, H1-4, RPP30, SRP9, POP5, CLPB, CSDE1, MGME1, PRPF4, DPY30, KARS1, PPP1CA, HNRNPA0, NELFCD, RPS25, ACOT9, YBX3, MRPS27, RPUSD2, HSPA9, RFC1, DRG1,
NOB1, EIF2S2, HNRNPD, MARK2, RBM27, PRKDC, EIF3A, GTF2E1, SSBP1, CCT4, ATP5PO, SEPTIN9, RAMAC, SYNCRIP, HPSE, KPNA2, ZC2HC1A, FASTKD2, RPL19, DDX39B, RPL17, LRPPRC, H3-3A, ARRB1, RFC4,
LIG3, U2AF1, LONP1, NFATC2IP, DTYMK, CMAS, ZC3H4, ELAVL1, HDLBP, DDX47, NUSAP1, RPS18, PRRC2A, SNRPB2, USP7, FN1
